Organism: Homo sapiens
Source: Harmonizome dataset GTEx Tissue-Specific Aging Signatures
Set type: tissue sample
Association: gene-tissue sample associations by differential expression of gene across tissue samples
Measurement: gene expression by RNA-seq

Increased expression (250):
RADX PYHIN1 ABCG2 STAP1 PPM1M CIITA RCBTB1 KLHL3 CAPS GALC GAS6-DT HSD17B11 ZNF235 LOC100129434 MAN2B2 TNFRSF14 SCPEP1 CYP4V2 KLRF1 COA6-AS1 MFSD11 HLA-DMB PPWD1 RAG1 TMC2
C2CD5 TMEM44 NLRP1 APOD PAXBP1-AS1 SAMD13 ZMYM6 TNFSF10 CCN2 FMO5 GALNT8 RAP2A CD109 LRRTM2 TUBG2 CCSAP CEP120 PLXDC2 ASB3 CNTRL SRGAP2 SEC16B PARP15 ARHGAP19 SH3D19
SENP7 FGD4 TMEM107 GRAMD2B LMO3 CCDC191 VSIG10 PBX4 RELCH APH1B CD27-AS1 RCSD1 ZNF266 ZNF233 IRAK4 ZC2HC1A LDLRAD4 CCL14 ACCS WDFY3-AS2 CENATAC SAMD9L PARP12 MBOAT1 TBX21
NPY1R TAFAZZIN PIGB RRAGB POU2AF3 HFE DNAAF9 CASP10 EPHX4 ANKRD36 YJU2B ZNF780A SAXO4 AKNAD1 CLASP2 HTR7 SMARCA2 EPS15 PRCD DGKE KLHDC1 FCHO2 HLA-DOA GRAP2 TSPAN7
THAP9 B3GALT4 HID1-AS1 ANKAR LMBRD1 SH3BGRL GAS6 LRRC37B SIGIRR SETDB2 LINC02696 LTBP2 FMO4 GAB3 CYP4A11 SLC12A6 UNC5CL ZEB1 ANKRD36B NPHP1 LEPR RNF19A DMAP1 P2RX6 TRIM22
INTS6L PLGLB1 HLA-DRA DDX60 CYBRD1 ATG14 TNFSF12 NTN4 ZNF619 PDE7A LOC124900964 SPACA9 RIN2 HSPBAP1 NUAK1 DEMA1 USHBP1 ZNF699 LRRCC1 LDAF1 BPTFP1 WASHC2FP CLEC2D GBP4 SLC66A3
MISP3 HSF4 ZNF439 AVPR2 OSER1-DT VMA22 LIFR ZBTB25 HVCN1 MYO5C LBX2-AS1 DDX60L SLFN12 ZNF224 PAN3 CCDC85A OMD TRPC1 SLC25A30 DCK NOXA1 SNCG MORN3 TMEM17 TMEM273
NEGR1 DENND6A ABCB5 SMPDL3A AGO4 PTPN18 IKBKB ZNF23 CRTAP ZNF20 VMAC OTUD7A TXLNB FCRL6 ARHGAP25 MYO1A ANKRD29 CEP68 RANBP3L MYRIP PAIP1P1 LAT AMOT ACSL6-AS1 MRNIP
GNLY TDRD6 CFAP92 CDC14A HLA-DPA1 ZNF223 TMEM219 APOBEC3G FAM111A N4BP2L1 ODAD1 FAM76A CTSW FAM117B ZNF554 ZNF846 ZNF763 CRYZL1 SAMD9 SCAMP5 PPP1R3E ABCA9 CCDC28A HLA-DQB1 HLA-DQA1
ZNF589 NR4A1AS ZNF543 GIMAP2 ZC3H7A CXCR4 TDRD3 HRCT1 ITGB4 HPS4 SLC6A16 VPS13C DDB2 STARD3 ZNF254 GIPC2 DISC1 WIPF1 LNX1 CD1C CYP4X1 ZNF611 UBE2QL1 GHDC OSBPL9

Decreased expression (250):
AK2, GART, CSNK2A1, CSPG5, AKT1, TUBB6, TUBG1, NUP88, MRPL14, FGFRL1, RIOX2, AK4, PGM3, GFPT1, TUBB4B, YWHAE, NDUFAF2, SCO1, TSFM, SLC25A5, PPM1G, CCT7, MRPS18A, IGF1, CLUH,
C1QBP, SURF4, CAMK1, MYCBP, PLOD2, LDLRAD3, CS, CYC1, TARS1, YARS2, TSPAN3, STOML2, NSDHL, ATP5F1B, SLC25A22, PTRH1, EFTUD2, RMDN3, TUFM, FH, GGCT, DLAT, AFG3L2, PHB1, CCT5,
LSM12, NELFCD, MRPS22, ANKRD53, MRPL36, TUBB, NDUFAB1, EIF6, DNAJA3, JPT2, IDH3A, DRG1, P4HB, MRPL4, FNDC4, MCAT, MRPS11, COQ2, PDHA1, SRSF9, POLDIP2, SLC52A2, COX10, CHCHD3, AMN,
SLC39A7, TIMM44, KPNB1, PDF, PUF60, ATP5F1C, NUTM2A-AS1, CIAO1, PTPN3, IRS1, CIB1, SEC61B, CISH, ATP5MC3, TIMM50, CLPTM1, UBA1, AIMP2, APOL2, CCT3, SEC13, PRELID1, SLC50A1, LETM1, SRPRA,
ALDH18A1, WIZ, MRPL17, PSMD3, MRPL12, MYL6, EI24, EEF2, EPHB2, ASS1, RPL26L1, NDUFA8, PSMB7, UMPS, TIMM23, THAP4, NRBF2, G0S2, MRPS16, TRUB2, MEST, ATAD3A, MRPS35, RPS26, GINS3,
POLR3E, SLC25A15, MRPS2, RPP40, MAIP1, IMP4, VCP, ACOT2, PGM1, GLRX3, KDM1A, SDHB, TUBB2A, TUBA1B, DNAJC11, CCT4, MALSU1, TUBB2B, NKIRAS2, LPIN2, COX5A, SEC61G, RPIA, XRCC6, ENO1,
TPI1, ATP5MC1, PFN1, VEGFA, UQCRFS1, SSBP1, TRAP1, MRPL37, GCSH, XPNPEP1, MRPS7, TRAF3, RSU1, EIF2S2, BOP1, SLIRP, CDKN2C, NGRN, MRPL15, PROCR, SLC7A10, ILF2, NWD2, MRPS5, HARS1,
PSMB5, PDCD5, GPI, MOCOS, PGAM1, ELAVL1, UQCRHL, BZW2, ZNRD2, IFNGR2, COPB2, TOMM40, AAMP, EPRS1, NHP2, LRRC41, UQCRH, MRPS28, LPCAT3, COPG1, KARS1, PFDN6, SLC16A7, ATP5F1A, NDUFB6,
ESYT1, TMEM131L, SND1, MRPS12, GARS1, CKS1B, DCUN1D5, CA5B, PRRC2A, AIFM1, ERAL1, ZDHHC16, MRPL58, MDH2, IMMT, CIAPIN1, FAM120A, HTRA2, TOMM22, APEX1, APRT, XPO5, IFRD2, GALNT2, SERPINH1,
ELP5, KIF21A, BCCIP, NDUFS2, SMARCA4, FLAD1, ELOA, COPS3, CDK16, WDR5, SF3B4, FARSA, PSMA7, NDUFA9, RTRAF, TIMM8A, FASTKD4, VDAC1, CENPV, CCT2, SNRPD3, LRRC59, NOMO2, VEPH1, PGD

Gene list: GTEx AdiposeTissue 20-29 vs 30-39
aging signature described by "GTEx [Tissue] [Background Age] vs [Sample Age]" (Genotype Tissue Expression)
